Organism: Homo sapiens
Source: DisGeNET, all sources
Class: Disease or Syndrome

Score below 0.1, mostly text-mined (25):
GJA5, KCNN3, SCN5A, GATA4, KCNA5, TBX5, NKX2-5, ACE, ESR1, GJA1, KCND3, KCNE1, KCNJ2, KCNJ3, KCNJ5, KCNQ1, LMNA, TGFB1, TNFSF11, KCNE2, KCNE3, MINK1, SCN3B, ACE2, GATA5

Disease: Lone atrial fibrillation
UMLS: C0340489
